# decreased pulmonary ventilation

Organism: Mus musculus
Source: Mouse Genome Informatics, Mammalian Phenotype annotations of single-gene genotypes

reduction in the respiratory minute volume, or the total volume of gas per minute inspired or expired expressed in liters per minute; refers to the exchange of air between the total respiratory space and the environment

Genes whose perturbation gives this phenotype (36):
- Ache (acetylcholinesterase): Ache<tm1.1Pata>/Ache<tm1.1Pata> PMID:18977317
- Adipoq (adiponectin, C1Q and collagen domain containing): Adipoq<tm1b(KOMP)Wtsi>/Adipoq<tm1b(KOMP)Wtsi>
- Aldoc (aldolase C, fructose-bisphosphate): Aldoc<tm1.1(KOMP)Vlcg>/Aldoc<tm1.1(KOMP)Vlcg>
- Arap1 (ArfGAP with RhoGAP domain, ankyrin repeat and PH domain 1): Arap1<tm1b(EUCOMM)Wtsi>/Arap1<tm1b(EUCOMM)Wtsi>
- Casp4 (caspase 4, apoptosis-related cysteine peptidase): Casp4<tm1b(KOMP)Wtsi>/Casp4<tm1b(KOMP)Wtsi>
- Catsper3 (cation channel, sperm associated 3): Catsper3<tm1.1(KOMP)Vlcg>/Catsper3<tm1.1(KOMP)Vlcg>
- Cdh26 (cadherin-like 26): Cdh26<tm1.1(KOMP)Vlcg>/Cdh26<tm1.1(KOMP)Vlcg>
- Drd2 (dopamine receptor D2): Drd2<tm1Low>/Drd2<tm1Low> PMID:10956362
- Dusp13b (dual specificity phosphatase 13B): Dusp13b<tm1b(KOMP)Wtsi>/Dusp13b<tm1b(KOMP)Wtsi>
- Eps8l1 (EPS8 signaling adaptor L1): Eps8l1<tm2b(KOMP)Wtsi>/Eps8l1<tm2b(KOMP)Wtsi>
- Gpank1 (G patch domain and ankyrin repeats 1): Gpank1<tm1.1(KOMP)Vlcg>/Gpank1<tm1.1(KOMP)Vlcg>
- Gpr4 (G protein-coupled receptor 4): Gpr4<tm1Mglg>/Gpr4<tm1Mglg> PMID:26068853
- Gpsm1 (G-protein signalling modulator 1 (AGS3-like, C. elegans)): Gpsm1<tm2b(KOMP)Wtsi>/Gpsm1<tm2b(KOMP)Wtsi>
- Hbb-b1 (hemoglobin, beta adult major chain): Hbb-b1<tm1Shs>/Hbb-b1<+> PMID:12458204
- Higd1c (HIG1 domain family, member 1C): Higd1c<em1Chaa>/Higd1c<em1Chaa> PMID:36255054; Higd1c<em2Chaa>/Higd1c<em2Chaa> PMID:36255054; Higd1c<em3Chaa>/Higd1c<em3Chaa> PMID:36255054
- Ighmbp2 (immunoglobulin mu DNA binding protein 2): Ighmbp2<em1Cll>/Ighmbp2<em1Cll> PMID:34726235
- Kcnj3 (potassium inwardly-rectifying channel, subfamily J, member 3): Kcnj3<tm1.1(KOMP)Vlcg>/Kcnj3<tm1.1(KOMP)Vlcg>
- Klk4 (kallikrein related-peptidase 4 (prostase, enamel matrix, prostate)): Klk4<tm1.1(KOMP)Vlcg>/Klk4<tm1.1(KOMP)Vlcg>
- Lepr (leptin receptor): Lepr<db>/Lepr<db> PMID:16373670
- Mir34a (microRNA 34a): Mir34a<tm1.2Arte>/Mir34a<tm1.2Arte> PMID:25348795
- Muc5b (mucin 5, subtype B, tracheobronchial): Muc5b<tm1.2Evns>/Muc5b<tm1.2Evns> PMID:24317696
- Nadsyn1 (NAD synthetase 1): Nadsyn1<tm1b(KOMP)Wtsi>/Nadsyn1<tm1b(KOMP)Wtsi>
- Nmral1 (NmrA-like family domain containing 1): Nmral1<tm1.1(KOMP)Vlcg>/Nmral1<tm1.1(KOMP)Vlcg>
- P2rx2 (purinergic receptor P2X, ligand-gated ion channel, 2): P2rx2<tm1Ckn>/P2rx2<tm1Ckn> PMID:14672995
- Parp12 (poly (ADP-ribose) polymerase family, member 12): Parp12<tm1.1(KOMP)Vlcg>/Parp12<tm1.1(KOMP)Vlcg>
- Pfn4 (profilin family, member 4): Pfn4<tm1b(KOMP)Wtsi>/Pfn4<tm1b(KOMP)Wtsi>
- Phox2b (paired-like homeobox 2b): Phox2b<tm1Jbr>/Phox2b<+> PMID:14627719
- Phpt1 (phosphohistidine phosphatase 1): Phpt1<tm1.1(KOMP)Vlcg>/Phpt1<tm1.1(KOMP)Vlcg>
- Pkdcc (protein kinase domain containing, cytoplasmic): Pkdcc<tm1Hssk>/Pkdcc<tm1Hssk> PMID:19097194
- Plcb2 (phospholipase C, beta 2): Plcb2<tm1b(KOMP)Wtsi>/Plcb2<tm1b(KOMP)Wtsi>
- Pnck (pregnancy upregulated non-ubiquitously expressed CaM kinase): Pnck<tm1b(KOMP)Wtsi>/Y
- Spata6 (spermatogenesis associated 6): Spata6<tm1b(KOMP)Wtsi>/Spata6<tm1b(KOMP)Wtsi>
- Syt17 (synaptotagmin XVII): Syt17<tm1b(KOMP)Wtsi>/Syt17<tm1b(KOMP)Wtsi>
- Taar6 (trace amine-associated receptor 6): Taar6<tm1.1(KOMP)Vlcg>/Taar6<tm1.1(KOMP)Vlcg>
- Thpo (thrombopoietin): Thpo<tm1.1(KOMP)Vlcg>/Thpo<tm1.1(KOMP)Vlcg>
- Trappc2 (trafficking protein particle complex 2): Trappc2<tm1.1(KOMP)Vlcg>/Y; Trappc2<tm1.1(KOMP)Vlcg>/Trappc2<tm1.1(KOMP)Vlcg>

Further genes annotated to more specific terms (3):
Slc5a3, Ndn, Pbx3

Identifier: MP:0005576
Synonyms: decreased respiratory minute volume; reduced pulmonary ventilation; reduced respiratory minute volume
Parent terms: is a abnormal pulmonary ventilation
Child terms with annotated genes: hypoventilation (4)
